teratocarcinoma
Mus musculus, Alliance of Genome Resources disease annotations

A mixed germ cell tumor that is a mixture of teratoma with embryonal carcinoma, or with choriocarcinoma, or with both.

Identifier: DOID:3305
Synonyms: mixed embryonal carcinoma and teratoma; teratocarcinomas
Parent terms: is a mixed cell type cancer; is a germ cell and embryonal cancer; is a mixed germ cell cancer
Evidence codes: IEA electronic annotation

Associated genes (2):
- Afp (alpha fetoprotein): marker via orthology, IEA based on AFP (Hsa)
- Dnd1 (DND microRNA-mediated repression inhibitor 1): implicated via orthology, IEA based on Dnd1 (Rno)
